Organism: Mus musculus
Source: Gene Ontology annotations
Aspect: biological process
Evidence codes: IBA biological aspect of ancestor; IEA electronic annotation; ISO sequence orthology; ISS sequence or structural similarity

Genes annotated directly (5):
- Guk1 (guanylate kinase 1): involved in, ISO
- Pals1 (protein associated with LIN7 1, MAGUK family member): involved in, IEA
- Nt5c2 (5'-nucleotidase, cytosolic II): involved in, IBA; ISO; IEA
- Gmpr2 (guanosine monophosphate reductase 2): involved in, ISS; IEA; ISO
- Pals2 (protein associated with LIN7 2, MAGUK family member): involved in, IEA

Further genes annotated to more specific terms (24):
- Ada (adenosine deaminase)
- Adk (adenosine kinase)
- Adsl (adenylosuccinate lyase)
- Ampd1 (adenosine monophosphate deaminase 1)
- Ampd2 (adenosine monophosphate deaminase 2)
- Ampd3 (adenosine monophosphate deaminase 3)
- Aprt (adenine phosphoribosyl transferase)
- Atic (5-aminoimidazole-4-carboxamide ribonucleotide formyltransferase/IMP cyclohydrolase)
- Gart (phosphoribosylglycinamide formyltransferase)
- Gda (guanine deaminase)
- Gmps (guanine monophosphate synthetase)
- Hprt1 (hypoxanthine phosphoribosyltransferase 1)
- Impdh1 (inosine monophosphate dehydrogenase 1)
- Impdh2 (inosine monophosphate dehydrogenase 2)
- Nt5c (5',3'-nucleotidase, cytosolic)
- Nt5m (5',3'-nucleotidase, mitochondrial)
- Paics (phosphoribosylaminoimidazole carboxylase, phosphoribosylaminoribosylaminoimidazole, succinocarboxamide synthetase)
- Pfas (phosphoribosylformylglycinamidine synthase (FGAR amidotransferase))
- Pnp (purine-nucleoside phosphorylase)
- Ppat (phosphoribosyl pyrophosphate amidotransferase)
- Uox (urate oxidase)
- Urad (ureidoimidazoline (2-oxo-4-hydroxy-4-carboxy-5) decarboxylase)
- Urah (urate (5-hydroxyiso-) hydrolase)
- Xdh (xanthine dehydrogenase)

GO term: GMP metabolic process
The chemical reactions and pathways involving GMP, guanosine monophosphate.
Identifier: GO:0046037
Synonyms: GMP metabolism
Parent terms: is a purine ribonucleotide metabolic process; is a purine ribonucleoside monophosphate metabolic process
Child terms with annotated genes: GMP biosynthetic process (17); GMP catabolic process (11)
